lethal congenital contracture syndrome 3
Xenopus tropicalis, Alliance of Genome Resources disease annotations

A lethal congenital contracture syndrome that has material basis in homozygous mutation in the PIP5K1C gene on chromosome 19p13.

Identifier: DOID:0060653
Synonyms: LCCS3; multiple contractural syndrome, Israeli Bedouin type B; multiple contracture syndrome, Israeli Bedouin type B
Parent terms: is a lethal congenital contracture syndrome; is a muscular atrophy; is a Contracture
Evidence codes: IEA electronic annotation

Associated genes (1):
- pip5k1c (phosphatidylinositol-4-phosphate 5-kinase, type I, gamma): implicated via orthology, IEA based on PIP5K1C (Hsa)
